# positive regulation of glucose catabolic process to lactate via pyruvate

Organism: Canis lupus familiaris
Source: Gene Ontology annotations
Aspect: biological process
Evidence codes: IEA electronic annotation

Any process that activates or increases the frequency, rate or extent of glucose catabolic process to lactate via pyruvate.

Genes annotated directly (1):
- ACTN3 (actinin alpha 3): involved in, IEA

Identifier: GO:1904025
Synonyms: positive regulation of glucose fermentation to lactate via pyruvate; positive regulation of homofermentation; positive regulation of homofermentative lactate fermentation; positive regulation of homofermentative pathway; positive regulation of homolactate fermentation; positive regulation of homolactic fermentation
Parent terms: is a positive regulation of catabolic process; is a positive regulation of small molecule metabolic process; is a regulation of glucose catabolic process to lactate via pyruvate
Regulates: positively regulates pyruvate fermentation to lactate
